ZNF75A
Homo sapiens, Harmonizome dataset JASPAR Predicted Human Transcription Factor Targets 2025

zinc finger protein 75a.  (NCBI Entrez Gene Database, 7627)

Link: https://ncbi.nlm.nih.gov/gene/7627
Set type: transcription factor
Association: target gene-transcription factor associations predicted using known transcription factor binding site motifs
Measurement: association by computational motif search

Genes (2500):
H4C15, POTEE, H3C7, LGALS3, TSPY10, SLC39A13-AS1, SLC9A1, SYNGAP1, LZTFL1, CDH17, PRR20E, FOLR2, ZNF234, BEX2, ZIC4, NLRP2B, RPS3, STON1-GTF2A1L, CRYBA2, OPN1MW3, TM9SF4, CCKAR, CHODL, DESI2, SEC61A1,
MPG, PSG8, GOLT1A, RNASE12, THOC3, PLIN4, ATOSB, DEK, TMEM38B, UNC13C, NIPSNAP1, PKP3, ACAD9, CADPS2, ZNF260, GTF2IRD2B, KCNH8, KRR1, FBXO46, STK33, ARMCX2, OR5AC2, GFAP, FBLIM1, MOGAT1,
PCNX4, H3C13, TCF7L2, SYT14, SNRPD2, OC90, SLC17A7, AGTPBP1, PPIAL4E, NPIPA8, GYPE, LYPD3, IPO9, DSC3, ATP1B1, OSGEPL1, EEF1AKMT2, RACK1, HERC3, MGLL, RPL15, MYH6, MSMP, BRD1, MYCBP2,
CDPF1, URI1, USP35, KCTD21, ATXN7L1, CD68, GK2, TMPRSS3, HECA, SLC6A16, CARD16, COL8A1, HRNR, GPX3, TG, SIVA1, CFAP206, OR4M2B, ATAT1, CCRL2, NTNG2, OR5K4, DMAP1, KIAA0753, TXNDC17,
KLHDC9, OR6J1, NRAS, PTBP1, TMEM61, CMSS1, FAM187A, DAND5, CD180, ANKAR, BOD1L2, MRPS18B, ANXA13, QPCT, MOCOS, AQP6, RRP9, RAD51, CLCF1, ZNF212, CLEC9A, SP8, TAF11L7, RIPK2, POC1B-GALNT4,
SLC6A20, FAM25G, TRIM28, LRRK2, DHCR24, ABCA12, GJA8, OGDH, KCTD10, UBE3B, SH3GLB1, PRSS51, SLC35B2, CHMP4B, DDX47, SCGB1C2, NRXN1, TEK, CALM3, METAP2, BCL11B, SETD1A, TMEM144, SLITRK5, BSPH1,
ZNG1F, ZNF683, MYZAP, FAM240B, ALPP, NCR2, RAPGEFL1, PRRX1, SHOX, MIOX, CAPN6, TSR1, ZNF577, PSMA3, PSMC5, DUSP13B, AKAP6, PCDHAC2, NOTCH2NLB, CHRNA10, HBS1L, ERBB2, MAP3K20, SLC7A8, ZNF71,
DLGAP3, SYNJ1, PKD2L1, CDHR3, RGPD1, GP6, SKAP2, RNF5, HOXC5, ABCC5, TXNL1, WDR7, FAM241A, PTHLH, PNMA6F, RBM14-RBM4, ARPIN-AP3S2, MAP1LC3B2, SH2D4A, LRIF1, FRAS1, MINDY4, ENKUR, TACR1, POLD2,
PFDN5, ITLN1, LILRA4, MYD88, SLC38A1, BCL2L11, TFAP2A, DEFB125, TANK, DNAAF19, HYOU1, NUDCD3, SLC15A5, TPI1, TIMM21, LAMA4, CMA1, PRELID2, IFTAP, MBD4, SERPINA9, ZNF737, CDYL, CXCL10, CFAP57,
SYT1, NUP210L, IL18BP, CIROP, VPS37A, TRIML2, GGT7, TRAF3IP3, BLNK, PPP2R1A, RBL1, RBPJL, ALS2, PNLIP, AHSG, TNFSF11, TNFRSF1A, GAPT, SH2D3C, LNX1, TTYH2, PPAN-P2RY11, PSORS1C2, CLOCK, ZNF385A,
HBG1, PABPC1L2B, PCP2, DOCK1, GATA3, HSPB7, ASDURF, SNRPB, TBC1D1, COPS2, SPART, GDF11, RCAN1, NPRL2, MRGPRX4, CABP5, UBE2R2, CD200R1, GABRG3, NCBP2L, EMILIN1, PTBP2, SHMT2, UTP18, HABP4,
ILRUN, OS9, MSANTD1, FGFBP1, ADAM7, PODN, DDX18, KSR2, S100A9, SMURF2, CEACAM21, TTC33, HDHD5, CTXN3, LGI1, COPZ1, AGBL4, ELAVL4, PGAP6, MOK, RAB11FIP5, SAMD3, TMEM200A, IRX3, RAB29,
DDN, TP53AIP1, FAM89B, ZSCAN30, CHEK2, TOMM40L, ETF1, SRGAP2C, SRGAP2, FGF14, SLC38A3, ADGRB3, KRTAP5-1, MMP14, KCNMB3, FAM241B, PRPF4, CDC26, GJA1, LAMP2, ADAMTS4, AKIP1, DENND2B, HS3ST3B1, GPIHBP1,
TLCD1, MIPEP, MSH5, KRT12, IL17F, SHD, PCDH9, C1QTNF1, PPIAL4D, PPIAL4H, TNR, SERPINI2, DLL3, CHCHD6, FYB2, GTPBP6, CRTAP, ACY1, CSNK1G1, RPS23, SPRR2F, HAVCR1, TELO2, CATSPER2, MADD,
SH2B3, PAQR7, SLAMF1, CFAP45, DYDC1, PHYHIP, IVD, PAQR6, MFSD12, DENND1A, SYF2, PSG9, MSANTD3-TMEFF1, CIMAP1D, TAOK3, CFAP73, KDM1B, TPMT, P2RY14, POLR1G, MRPL30, OCM2, BAK1, GK3, ADAMTS20,
UGT2A3, CSDE1, SNCA, CCDC124, MAPKAPK2, CEP192, CHORDC1, CRH, SH3BGRL, PNO1, GABRR2, OCRL, CYP19A1, SMAD3, ANKRD7, TMPRSS13, TBC1D3G, DUT-AS1, LRIG1, EEPD1, LRCOL1, HMOX1, IP6K3, TSPAN15, MYH7,
USP49, GPATCH8, KIAA1586, TNK1, COPS7B, GLIPR1L2, RBMY1D, MYO5C, P3H3, LCLAT1, PROC, ABCD1, PLEKHB2, KCTD14, SELL, NCAM1, CDHR4, RPL21, CTAGE8, QNG1, IL2RG, FCGR1A, FMO1, ZNF732, ZNF785,
TMPRSS11D, RNASE3, SLC2A4, RHOD, POLR2H, DDIT3, TMX3, CCDC102B, PDE1C, GARIN1B, FAM174A, SRP9, SLC9B2, ATG16L1, VRK3, TMEM265, POLE3, OR1S1, SYS1, DMKN, HDAC7, PCDH1, PHF12, LGALS9C, GAL3ST3,
MPEG1, KCNK4, KCNJ1, PIRT, UBA2, SLC22A9, EFNB3, ANTKMT, ATE1, DCLK1, STARD3, SELENOP, TMSB10, CCIN, PPP1R10, SNX32, PIGV, ZNF655, TMEM37, RAD51C, ABCG1, SMARCC1, IFNAR2, TPM1, ARHGAP9,
PPIAP39, RNF214, RNF150, PCF11, MPZ, TMC3, KCNJ5, RHOU, KLF5, TTC4, BEND3, PAGE1, TJP2, GDI2, PLAG1, POLK, IL7R, ACVR2B, ABCF2, H2BC6, APBA1, SLC51B, AGPAT1, TRIM38, CXXC1,
HSF2, IRAG1, KCNJ8, PRKD1, INSYN2B, FRMD4B, PCSK7, EIF5A2, CYB561D1, WHAMM, TMEM39A, POGLUT1, PALM3, MARCHF9, RNFT1, CLN8, PNKD, PTPRB, PSMD11, ADNP2, CCDC167, ARMCX5-GPRASP2, BFSP1, DSTN, THOC1,
CD79A, ZNF429, FGR, OPLAH, MYOT, ZNF343, KAT7, QPCTL, CCDC185, FRMD7, POPDC2, CMC4, TAF1, LGI4, FBXO25, RXFP4, MCOLN2, LSM4, TSPY2, DHX15, AP1S1, ADGRF5, RTN3, NEUROD2, RNF7,
POLG2, UBE2C, HSPBP1, CHI3L1, SLC6A14, DNAH17, TGM5, SOAT1, ASB17, VPS4A, FAM50B, FAM47E-STBD1, CEACAM4, ITGB5, NONO, GPR62, BAALC, FSBP, MAGED4, CTXN2, APOL2, PPP6R2, OR2AT4, ATP5PF, PDZD2,
PRRG1, MAPK4, OR1I1, SEMG2, DRD5, NAA30, HSD17B2, AP5M1, NPRL3, ERLN, ABL2, SAP18, DIAPH3, PHYHIPL, UBQLN1, PCNX1, OAZ3, PPM1B, SAA2, TRAPPC13, CD6, ASB8, VPS72, TUFM, SH2B1,
TLDC2, SAPCD1, NLRP4, SLC24A4, DEFB113, ZNF229, SALL2, ATG2A, SELENOH, NRN1L, FAM90A7, UNC5B, OR2V2, CTSE, SLC17A1, WNK3, PLA2G12B, MAPKAP1, CHTF8, DERPC, POTEF, HEMGN, GCSAM, FGF11, IL4R,
TRMU, CCNB1IP1, ZIC3, TOX4, IFT56, EFNA1, TSNAX, TOX3, ATG2B, ANGPT1, ITIH6, ELOF1, ZNF790, TRIM8, IL23A, ABCD2, SMC5, EXOSC9, SLCO1B1, RBM42, MICU2, HPSE2, CPHXL2, FKBP14, OR5J2,
CHURC1-FNTB, MRPL41, RIPK1, TUBE1, RNF141, FXYD7, KLHL28, ETFRF1, CCHCR1, ZNF804A, ADD1, ARMC8, GSTA4, SMPDL3A, TBL1X, PTPN7, CEP295NL, RIGI, RBBP8NL, TMEM79, HSPA1A, LYSMD1, SLC25A37, HAL, ARHGEF15,
JMJD7, JMJD7-PLA2G4B, NME5, SIRAL2, IGFBP6, CEP63, TMEM63B, SH3D19, CCDC38, TAF11L9, TAF11L10, TAF11L8, STK11, DHH, XRCC6, OR5H15, KCP, CLCN4, LINC02762, MSMB, FAT4, PTPRU, ACP3, NFE2, ANKDD1B,
AMER3, FEM1C, GATA1, ZNF345, WAPL, CLIC2, CD96, MINAR1, FITM2, SACM1L, PEDS1, MUC3B, TLK1, GUCA2A, TPM3, PDLIM2, PRR23D2, AMDHD1, TMEM243, FGF22, RUMY3, SNX4, OR7C1, SMIM17, IRF5,
ZIM3, POLR1A, EPN1, SPESP1-NOX5, RTP2, TADA1, SERPINA4, SERPINA5, OPN1SW, MGP, CXCL1, DIRAS3, TRIM35, CST3, NBDY, RBMXL3, LZTS1, ACKR4, EPHB6, FOXN2, GNE, GOLT1B, FXYD5, TOR1AIP1, MMP24,
GJD4, GPNMB, RIPOR3, SERP1, SELENOT, ZNF232, COMMD3-BMI1, APOL3, CELSR3, LRR1, DIRAS2, WNT5A, PPIP5K1, IQSEC3, CXCR2, NFATC2IP, RPS6KA6, PLAC1, PTRH2, NANOG, SDHAF1, SIN3B, OTC, RPGR, PRDM5,
KATNB1, RDH5, PICALM, PPP1R11, ELOVL7, SBDS, CDH12, GLIPR1, NHS, WNK1, KRTAP1-1, GSTA3, VWA3A, WDR38, SRP72, PDCD11, ATP5MK, TM4SF5, ARPC5, SLFN11, LCN1, CLHC1, GPAA1, FGFBP3, DENND4C,
ILDR1, CEACAM7, CFAP36, TMEM154, MAGEC3, M6PR, ARRDC3, UBL4A, HNRNPR, PRPH2, FIBIN, PABPC5, PPIAL4G, SMOX, HSPE1-MOB4, KLHL5, DACT3, MAX, CDR2L, NDUFAF6, DZANK1, ZFP36, SYNGR4, TMEM143, CABCOCO1,
CFAP90, CFTR, KRABD2, UBE2E2, SAP30L, FNDC9, TBPL2, PIH1D2, MOB1A, BABAM2, HDAC9, CGGBP1, PLXNA4, CYB5B, NSG1, ATP1A2, MPDU1, TFAM, ZNF34, OTUD7B, INPP5B, ZNF160, RUNX1, AGPAT3, CFAP58,
HNRNPC, GJA5, PRAC1, ANXA8L1, MANEAL, ATOSA, CIART, FCF1, AREL1, UBC, KAT2A, TMEM41B, CSF1R, ARHGAP31, GALNT18, ATRX, PHACTR4, CAPN9, PTGES2, EFNB1, C1RL, PGBD1, ZNF514, SMARCE1, CCDC15,
GPD2, GPR88, IFI35, PP2D1, SCGB1D1, GJB5, HRH2, ZGPAT, PMS1, APLP2, IL1RAPL1, CLEC16A, QTRT2, MGST2, PRKCSH, PMF1-BGLAP, LRPAP1, RLIM, CNOT7, RASGEF1C, POLA1, GFRA2, RNF212, ZSCAN5B, CCDC158,
S100A7A, CNOT3, MACROH2A2, IFIT1B, OTOF, PKN3, GBP1, GRM1, COL6A3, TSFM, LRRC17, VSTM1, MAMDC4, PPP1R3F, LMF2, KCNA4, SLC5A9, PRDX3, ELK4, SRL, CDC16, RPS6KA2, HACL2, CFAP53, PPP1R13L,
TMEM9, DHRS3, TGFB3, SPATA19, DNAAF10, TAGLN, CTDNEP1, UPF3B, CMPK2, TCAF1, SPATA7, BRD8, KIF20A, TFB2M, CNST, TNP2, ABI3BP, HNF1A, SGSM2, CRNKL1, CTAGE9, KCNH7, LYPD2, FOXN4, PRAME,
RANBP6, CBR3, SEC11C, SEL1L, ENTPD1, RPA3, FABP7, TMEM81, VTA1, SSX4, THY1, TNPO3, VGLL1, RLN2, ZNF827, CC2D2A, SPRR5, LILRA2, S100A7, BTLA, MATK, GSTM2, TSPAN32, RBM15, TMF1,
NLGN2, RNF41, KDM2B, COL4A6, NTF4, NCOA3, ACTL6A, AZGP1, KCND2, CDRT15L2, MFSD11, ARID4B, UBXN8, HDDC2, APOA2, FDX1, NAA50, ATP6V1A, SIPA1L1, ITGB1, EFTUD2, KRTAP22-2, CTTNBP2NL, STK10, SYCP2,
FAM217B, TBC1D3K, TBC1D3E, COL25A1, AMER2, ANAPC11, SUPT20HL2, PCNX2, SMARCA1, OR51B6, ZNF878, NOX4, ARSL, SSRP1, SEC63, CTAGE6, KIF11, IDE, KCNK16, CHGB, PGK2, RIBC1, ATP11C, UTP4, YBX2,
CLDN7, MSRB3, KRTAP13-1, CATSPERB, CDCP1, CD163, SFTPD, PISD, SLC39A13, MARCKS, EPYC, TBC1D19, CREB3L4, FBXO28, MSGN1, PAQR3, XAGE3, ZNF706, ERGIC1, ELP4, IMMP1L, GBP2, SNX29, NPIPB2, MIX23,
NPPC, NDUFAF3, ZNF623, CT45A1, DPEP2, TUBA4B, OSBPL5, NCAPH2, SF3B3, GPR85, VIPR1, COX7C, ZFAND3, TMEM151B, PRAMEF33, PGAM4, RPF1, RYBP, TOGARAM2, CD99, HOOK1, PLCD4, LSG1, IL23R, LY6G5B,
CXCR5, FRK, PAPPA2, MAST2, TTLL3, SERTAD3, MFF, TRIM6-TRIM34, SERF1A, SERF1B, EVI5, FBL, ETNPPL, HEY1, MKKS, SAMD7, LPAR1, ARFGEF2, CCDC71, FAM13B, ACSS2, ARMC2, ZNF573, USP40, AKAP13,
GHRHR, HOXC11, CNTNAP5, IL36R, DRP2, LMOD1, THSD7B, SEC22A, MST1R, SLC35G2, NFIA, FSD1L, MAGI3, RFXAP, SNTA1, ZNF682, OR4N2, SEMG1, CIRBP, AP2S1, ZNF80, GRIA4, NPY5R, ITM2C, PROM1,
GULP1, TGM2, TSPAN8, DCTN4, ASB7, ARMH2, ASH2L, HID1, KCTD20, PXT1, TYW5, BFSP2, FYCO1, TM2D1, SLC4A8, DYNC1LI2, GGNBP2, ZNF235, MPO, GFY, PTH2, SMYD3, AARS2, SLC39A8, RAB4A,
NCKAP1, OR4C3, REG3G, KRTCAP3, RAB7A, LYPLA1, PAX7, TXN2, ZNF473, ARHGAP21, C1QTNF5, ABCC12, CNBP, USP54, CA5A, ANO6, TUBB3, OR5A2, KIDINS220, ZNF671, SLC39A14, TBCCD1, PRKCE, CYP27B1, CCL1,
PNLIPRP1, CEND1, BATF, DCN, MT1A, FSD2, SLC13A3, MB, PCDHB15, NANOS2, SPATA22, ZP4, RAI1, ARHGEF11, UBQLNL, MPC2, RIN1, SLFNL1, PRAMEF9, ZNF431, PRRG2, GARIN3, PTGER1, MYO3B, KDR,
FAM167B, ART5, MSN, RAB5B, LRIG3, TFCP2, PSMD3, CYTH4, SLC8A1, WDR33, IRF4, RNF112, ELMOD2, MTFR2, TGM3, ANKRD42, HAAO, LY6G6F, UBL4B, CYP7B1, CCL11, PRSS36, TIGIT, LRFN5, LRP5,
TREH, S100A5, KCNE4, RGS9BP, KRTAP1-3, ZCCHC9, LYPD1, DDX39A, WNT6, EFEMP1, RXRB, STK26, CTSK, IL6R, HOXA3, ACOT9, MRFAP1L1, DUT, AFF2, TRAF4, KLHDC10, GRHL2, ARGLU1, LEAP2, NOTUM,
VSIR, CHCHD7, DAZ1, CTC1, PFAS, MTRF1L, SAMD12, GDF6, RHCG, INSM2, CD300E, DNAJC18, BTNL9, BIRC6, NXPE4, ADGRF1, UQCC1, ERAS, BTN3A3, MIEN1, HMGN5, B4GALNT1, FAM184A, CALD1, MSH6,
CAPRIN1, CHUK, KRTAP22-1, TSPY4, TSPY9, GNG11, TMC4, DGCR6L, HEPACAM, PRDX1, TSPY8, MTX1, OSMR, MYOG, NGLY1, PHF21A, MS4A7, NAALADL2, MS4A14, TERF2, LTBP1, EIF2S3, NTHL1, LTBR, TUBA1B,
TDRD5, USP44, DDB1, HNRNPCL4, TIMMDC1, ECHDC1, LILRB4, OR14K1, CDK3, PPID, SLC3A2, ACAA1, OTX1, ATP6V1E2, CCNT2, SKA1, TEX13A, PRKAG2, CHRAC1, GLMN, KLHL22, TEX13B, APOL4, TUBA1A, OR4D2,
POLR2M, GMEB2, ZNF587B, PRKAR1B, H3-5, ZNF782, INHBE, PLCXD3, FAM217A, GRAMD2B, MTTP, MED12, B3GALNT2, DHX34, TMEM170A, IDO1, CPA4, SMCO2, GCDH, FXYD2, LBX2, FBLN5, CYP4F3, LMBRD1, GNL3L,
POLGARF, CACNA1F, CLEC3A, ETV3, RSRC2, POU6F2, SERPINA12, CHURC1, TMEM86B, ABCB11, SPDYE6, TUBGCP3, SPOCK3, BOLA2B, PALMD, NEO1, ZBTB26, HSP90AB1, TTC29, B3GALT2, MPPED1, OSER1, BBS7, DSE, LYZL6,
NUDT9, KLF1, CSHL1, MYBPC3, FAM90A23, FAM90A12, FAM90A11, FAM90A24, FAM90A22, TMEM106B, EVI2A, SCGB3A2, ZNF717, PCDHGA7, LIMS2, ZFYVE1, ELAC2, PLPPR1, CFH, ASGR2, NFKBID, ZNF77, ZSWIM1, POLR3H, RINL,
GRXCR1, ITSN1, BEST3, CSTL1, SPIC, RBMS1, ELOVL6, OPRK1, ZNF385D, ATP2B4, TOP2B, TBX18, TLR4, CNTNAP1, TRIM5, TRIM75, SRFBP1, CCL21, HOXD10, STMND1, PRDM12, LAPTM4A, FADD, PRAMEF17, ADARB1,
SDF2, HS6ST2, DAZAP1, CLEC4F, HVCN1, MYT1L, JARID2, PLCL2, GTPBP1, PIGU, TINAGL1, MORN4, PIP5K1B, PCDH20, POLDIP2, VMA12, GKN1, FGFR1, IFI16, ALPK1, DMXL2, COX6C, ATP2A1, STAG2, SDR42E1,
ADAMTS18, ABHD14A, CDC25A, CHCHD10, PARP2, RIOK2, CXCR3, BCKDHB, SRPX2, ZNF479, APOBR, SSC5D, SEMA4C, GJD3, PPCS, STX11, TTC39C, NEDD8, NEDD8-MDP1, GMPR2, ARHGAP42, RNASEK, BMPR1A, LYPD8, FAM76A,
HMSD, TSPYL4, SP100, PARK7, RNF220, FSCN3, KIFC1, CARTPT, TCF19, TYW1, CLDND2, FAM185A, TCEAL8, CYP4A22, TBL3, DEFB121, SAMSN1, SLC38A2, PDRG1, RNASEH2C, EPHA7, NOTCH4, MRPL55, ANKHD1, PGC,
DDX56, NUDT12, EIF4EBP1, CENPI, CCDC92, DHX33, SPINT4, NSD3, SLC12A9, DAZL, SLC35E3, ROCK2, MEP1B, ADCK5, HINT1, SP140L, METTL16, HBB, COL6A2, WRNIP1, TNFSF8, SMG5, S100A10, MBIP, OR1N1,
SORCS1, PRPS1L1, IL12A, RCBTB2, TMEM114, SORD, FAM3B, MAK16, SSX2B, HSPA1L, PGAP3, ZNF558, MBD3L1, DNAH2, ZNF2, MON2, OTOR, SNRPG, PPL, OR7A5, TENT4A, RB1, TERB1, PPM1A, CERS6,
RAB2B, LMNTD1, PPP2R5B, LYST, TGM7, KRTAP1-5, FFAR1, SLC51A, ZDHHC19, SLC39A2, CHP2, LRRC52, IZUMO3, PRMT5, LEMD1, LIMK1, NR3C1, GSKIP, FOXJ1, ALDOC, EIF3J, TNPO2, SPACA5, ABCC9, RNASEH2A,
ITLN2, NLRP12, GSPT1, FBXO44, CRLF3, NGF, THPO, IL11, CD109, EPB42, DLAT, OAS2, RBM48, LCE6A, COL19A1, SLC2A14, MIURF, SATB2, POLR3A, KLRK1, ZFPM2, RASAL2, SPNS1, RORC, TEX15,
MRPS7, MRPL21, PYCR2, TNFSF15, REST, SLAIN1, ZNF665, USP17L30, USP17L21, USP17L28, USP17L22, USP17L23, USP17L20, USP17L5, USP17L29, USP17L26, USP17L27, USP17L24, USP17L25, USP17L19, USP17L15, USP17L13, LRTM2, H1-3, ZBTB6,
PCDHB1, LMOD3, MEAF6, OR7D4, RNF40, TMEM232, PRLH, KRTAP6-2, OR4M1, FAM149A, ACSM2B, MATN3, YIPF1, NUTM2D, NUTM2A, SLC4A1, S1PR5, SPIN3, RMDN3, MYEOV, ESRP2, ALDH16A1, NGB, STAM2, GPR137C,
VN1R1, TRMT2A, HOXD3, ZBTB40, ZNF331, ZNF415, HSPA12A, ANXA2, CYTIP, TMEM218, OSBPL7, TMBIM1, OLA1, OIP5, CERT1, HOXD11, COLEC12, MCEMP1, ARB2A, ZKSCAN2, XIAP, ARLN, AMPD1, SRD5A2, IMPG2,
ABCA2, LRRTM2, PCDHGC5, MRC1, CEP164, EEA1, FRG2C, SHLD3, SAP25, KLHDC8A, ARSK, SKIC3, PXMP2, CELF6, ARMC6, PRSS37, RBM3, SLC25A48, DRC5, ART4, PODXL, ZFP2, RGS5, AP1AR, IRX1,
HSD17B4, ATG9B, IPO5, SRP54, PRCC, SPAG17, ISX, COASY, CEACAM20, SLC15A3, ATP4B, POLR3GL, ANKRD34A, OR51G2, ZNF613, TMEM216, PTX3, OR1A2, PKN2, LTB, ACADVL, PHC2, DTWD2, FRA10AC1, ABL1,
NT5C1B-RDH14, CCDC85A, MLF2, MRPL9, IGSF11, TEX55, IL17B, FAM135A, FAM53C, WDFY3, NPR1, PSMD10, ATG4A, HNMT, COG6, KIF19, THRA, GPATCH2L, GLRX5, TMEM72, SHISAL1, ABHD8, KCNH3, METTL21A, AMPD2,
NOCT, PHB2, EMG1, TMEM135, YWHAH, PDGFRB, CBL, FKBP5, PROM2, MUC19, IDI2, CDCA2, KCTD9, H2AZ1, ARR3, NGEF, MBD3L4, PSPC1, SOS1, BTG3, BPIFC, CNFN, PM20D2, CCDC178, DNAI7,
OXT, HELQ, ATXN3L, POU2F2, AGAP9, SLC1A7, IQCF3, SLC22A17, GLRX3, NVL, PRTG, HECTD3, KRTAP13-4, CDKL1, LIN9, CFAP144, RNF186, ZNF223, TSLP, SDR9C7, STMN4, URM1, EFCAB12, DLG1, LRP12,
CEP95, FXYD1, KLHL18, ADAMTS16, EPHB1, ERN2, H2AL3, KLC1, LIPI, TUBB, SLC19A1, ADCYAP1, DPT, UBN1, VEPH1, ELP5, ATF7, PTGIS, ZNF16, GPR132, DDX53, LCE3D, VCX3A, PGM1, EME1,
NIPAL4, METAP1, CXCL6, VCAM1, SLC35B1, PEAK3, BRD7, MRPL13, ARHGAP33, DEPDC4, EXO1, FAHD2B, CENPH, IGF2R, CD48, SPATA31F1, SERPINA2, NRN1, MTFR1L, DPPA4, TTF1, PTK2B, AGK, LLGL1, E2F4,
TTLL4, TASP1, ITIH4, CCM2L, WDR72, BAG5, FAM229B, SPATA45, KCNQ5, GABRB3, FNBP4, ASCL2, ESM1, FCGR2B, FCGR2C, PSMB11, ZNF814, SCEL, MFAP2, MEIS1, MLKL, GMNN, OR2L13, SNAI1, PTCD1,
ATP5MF, ATP5MF-PTCD1, LGALS12, DCAF13, ZC3H7B, LIPE, GABRG1, HEY2, DEF6, GORASP1, KAT5, LGALS14, C2CD4C, ATXN7, CHAC1, ZNF846, GOT1L1, NUTM2B, FCGBP, POU3F3, SLC6A13, NFATC1, GSTA2, ZBTB8B, DCSTAMP,
LMLN, DRC9, SLC24A1, SPOUT1, CFAP96, NBR1, BRCA1, NME1-NME2, SIN3A, P2RY4, SHROOM3, PRELP, STX6, ZNF566, BSCL2, SHISAL2B, SCAF11, ST20-MTHFS, GABRA2, ATXN2L, ITGAX, SNX22, ZNF563, BPI, WDR11,
ZNF584, ELF3, ZXDB, ESYT1, ZC3H10, OR52R1, EFCAB10, S100A6, BLOC1S2, PLIN3, CASP9, ADGRB1, CETN3, CMTM8, HAPLN3, IL4, PGM2, SLC25A32, GYPB, SMC3, TLK2, HACE1, ARHGEF26, OR2T33, AOC3,
NACA2, SENP7, IRF6, ADAMTSL2, NLRP1, CDC42SE2, ATOX1, CD83, SDCCAG8, KRT37, PKDCC, MUC4, SLC4A3, ABCA9, SMARCA5, GNPDA1, SOCS3, OR51B4, FREM1, NEB, KLC3, FGGY, KIAA2012, DEFB135, PCDH7,
MEPE, GDF3, QTMAN, PROCR, FAM219B, RORB, ARTN, SLC28A2, MRC2, ADRB1, ABHD14B, MARCO, SLC35F1, RAB13, FASN, ZBTB7C, APCS, NECAP1, OR10G3, MARCHF6, TARP, TBX15, TMEM62, MFSD6L, PRAC2,
SUPT20HL1, SOX2, OR56B2, EFCAB6, PLXNB1, GJA3, WLS, PRPF6, CHML, TRAPPC1, CNTROB, MTRR, CDH19, MRLN, SH2D1B, BCO1, FUBP3, GTF2A1, GPAT2, CD300C, OR52W1, RAB33B, KRT33A, LNX2, TMEM181,
RECQL, FBXL19, SLFN14, RARG, RNF122, EDNRA, GTF3C3, MICU3, STYK1, FAM43B, PIGP, DPY19L2, NPFFR1, UBE2B, CDKL3, NDUFC2, RAX2, MAP1B, KRTAP5-7, CAPRIN2, PRDM4, FHL2, CREB3L3, FGF19, CTNS,
SRPK2, ESRRG, TIPE3, CD69, ZFP62, FBXW10B, NDUFAB1, SPAM1, KCNS3, IPO8, COQ7, CTNNA2, HOXB6, ITGA1, PELO, IL24, PLPP6, UBB, FOXL1, FLNB, SP9, OR52N5, ERP29, SNORC, KRTAP5-11,
ZSCAN29, TEX19, SNX17, KIF5A, EBF1, TPRG1, COL10A1, SND1, TLR2, NPB, MAGEA4, NADK2, KIRREL2, ZNF251, TRERF1, ELMOD1, MRPS15, HHIP, AADACL3, CHIA, SLC35A2, PVALEF, FAM9C, ZNF524, PLAT,
NEMP1, NUDT5, CDC123, KRCC1, CNTN4, ZNF300, MAGOHB, TEX11, CCR5AS, UBXN6, RAB19, CPXCR1, FA2H, KRTAP5-2, OR8B12, HGSNAT, EIF2B4, KREMEN2, HS3ST5, ANKRD37, SIMC1, CPNE3, SINHCAF, LRRC8C, RCSD1,
ASIC5, GPX7, SOAT2, LOXL1, DEFB105B, CRYBA4, NAALAD2, SLFN5, CDCA7, FBXO48, CGB7, NOL12, APOBEC3A_B, NPHS2, CASTOR2, DDI2, SEMA4D, SMCO1, MYOZ2, RBM25, CALHM4, SYNE4, ARSJ, OR9A2, SPDYE8,
MEGF8, CDK5RAP3, MFAP4, ZNF646, BBOX1, CD5, ALDH8A1, GPR68, S100A2, CPNE2, MMP27, TAF6L, CBX1, EPCAM, TTBK2, ACTR3, TMEM230, CDV3, FAN1, LANCL2, ORMDL1, FILIP1, STK38L, ATOH8, PAX9,
GRIFIN, CFAP100, OR14I1, SPRR1A, CYP4F11, RBFOX1, GHITM, MCC, ASXL2, KCTD11, OR10R2, RAD51AP1, PRAMEF4, PDHA2, PER2, CBR1, TIMM23, TIMM23B, RHOBTB3, CLPSL2, CNTN1, CENPC, FAM47A, VASH1, EID3,
CLASP1, HLA-DQB2, GAPDH, ERMAP, NMD3, SLC38A6, PACRG, DCC, CYB5R5, ATP1A4, SRRT, SP5, IL17RC, SGMS1, PEX5L, HIP1, IGSF9, USP28, CCDC106, IL1R1, AP2B1, C1QTNF3, VPREB1, HOXA6, C6orf89,
CD55, IGSF1, E2F2, CANT1, CLIC1, FBXL15, DPF2, CDKAL1, PYURF, PIGY, RPL5, CPT1C, WDR49, HSD17B14, SARNP, PADI4, CGNL1, IRF8, MED18, DHRS4L2, DCAF12, MAP7D3, MECOM, AMY1A, FAM111A,
SH2D2A, TMED3, MOSMO, GPKOW, OOSP4B, IKZF1, PPA1, ZBTB22, VPS54, UBR3, TIPE2, TNFAIP8L2-SCNM1, CLEC12B, BUB1B-PAK6, PAPSS1, CDH26, KRTAP4-6, LMNB1, RBMY1E, RFFL, TMEM35B, SMIM36, HMCN1, CHCHD3, GLRA2,
NEUROG2, ACSM2A, CPA5, TCEA3, EDA2R, SPDYE4, UBE2E1, NKG7, MDFIC2, TBC1D24, ITPA, OR6B3, NKD1, ALAS2, SRRM3, TAF11L12, OR5W2, SORBS2, ADRA2A, VPS26B, RRH, CTSH, CRIP2, TBX22, XPNPEP3,
PATJ, KRTAP10-12, TMEM165, DNAI3, TARS2, WWTR1, MCF2L2, COG4, HARBI1, CCT3, INPP5K, KIAA0232, ULK1, ITGBL1, VSTM2B, CCNDBP1, HRCT1, ARAP2, FGFRL1, CYB5R4, ZC3HC1, CENPU, INTU, EML2, SYT17,
CSRP3, ARID1A, EZH1, ANKRD40, CHPT1, VWA3B, NDUFB9, B4GALNT3, TMSB15C, CCL27, PYDC1, TRIM56, OR13C5, ACOX3, MAGEE2, SLK, CCDC117, BRWD3, NTAQ1, SFMBT1, ABCA4, GAGE10, CAMLG, CARD14, DPYD,
GUCY1A1, RPL31, KLHL30, MRPL32, SLC67A1, ELF5, KRT79, SEC14L2, POMGNT1, NUMB, RHEBL1, OR1L6, DDX39B, TRIM67, TMED7-TICAM2, GGA1, PFKFB2, TECPR2, CINP, RRN3, TLR9, HEATR5A, OBSL1, RLN1, SERBP1,
ZNF510, SYT10, ZNG1E, VSX2, PRDX5, H2AC4, SLC26A9, RCC2, CLPSL1, MRPL19, LIAS, RPL9, IGBP1, IL19, FKBP7, ZBTB33, ALDH1L1, MTA3, CTRB1, HPN, ZNF506, COXFA4L2, FGF5, EFHC2, TPGS1,
PICK1, PTGS1, OLFML1, ZNF564, SRSF9, ACTA1, TCF23, SMIM30, PTPRR, CLSTN3, DLEU7, PAPLN, MRPL24, UTS2B, TMEM176B, PMEPA1, GPR21, LAPTM5, ZFP36L1, POU2AF1, PRSS58, TMEM213, SNX15, FAT2, SERPINH1,
ADGRE5, INPP1, LPAR6, USP15, FGF13, EDC4, HAO2, ZC3H15, OR10P1, ULK3, DCX, KLF2, MIER1, DNAI4, ZNF30, EFCAB7, OR6Y1, MTARC2, ZNF536, KCTD4, ASH1L, MSTO1, MYH3, MS4A15, SMARCA2,
TXNDC8, TGIF2, TMEM190, MIMS2, MS4A4E, ZNF891, ZNF10, DENND5A, MAGEA9, TAGLN3, STXBP5, YY1AP1, PCBD2, YWHAB, BEX5, F13B, PHC3, ZNF560, TAS2R10, PSMD6, LRRCC1, PPP1R2C, CCDC91, BCL2L15, GGTLC3,
RAVER2, MISP, RHBG, CNGA3, CLDN14, STOML2, ZNF443, EXTL1, MITD1, ADCY7, NRP2, FBXO47, SIPA1, ALG9, SMIM10L2B, KIF2B, MAGEA2B, UBE2Z, FAM110D, CLDN20, VAC14, SERINC4, TNNT2, FTMT, GNG3
